Organism: Homo sapiens
Source: Harmonizome dataset GeneRIF Biological Term Annotations
Set type: biological term
Association: gene-biological term associations from literature-supported statements describing functions of genes
Measurement: association by literature curation

Genes (15):
- ATG5 (autophagy related 5)
- DFFA (DNA fragmentation factor subunit alpha)
- KRAS (KRas proto-oncogene, GTPase)
- LRRK2 (leucine rich repeat kinase 2)
- PINK1 (PTEN induced kinase 1)
- PMPCB (peptidase, mitochondrial processing subunit beta)
- PRDX3 (peroxiredoxin 3)
- PRDX5 (peroxiredoxin 5)
- PRKN (parkin RBR E3 ubiquitin protein ligase)
- RELA (RELA proto-oncogene, NF-kB subunit)
- REST (RE1 silencing transcription factor)
- SLC22A3 (solute carrier family 22 member 3)
- SNCA (synuclein alpha)
- TIMP2 (TIMP metallopeptidase inhibitor 2)
- VPS35 (VPS35 retromer complex component)

Gene set: mpp
